Organism: Rattus norvegicus
Source: SMPDB, Enrichment Map gene sets
Note: members projected from human orthologs

Genes (21):
- Cerk (ceramide kinase)
- Ugcg (UDP-glucose ceramide glucosyltransferase)
- Sgms1 (sphingomyelin synthase 1)
- Sptlc1 (serine palmitoyltransferase, long chain base subunit 1)
- Galc (galactosylceramidase)
- Ugt8 (UDP glycosyltransferase 8)
- Sgpp2 (sphingosine-1-phosphate phosphatase 2)
- Acer3 (alkaline ceramidase 3)
- Gla (galactosidase, alpha)
- Sgpl1 (sphingosine-1-phosphate lyase 1)
- Enpp7 (ectonucleotide pyrophosphatase/phosphodiesterase 7)
- Glb1 (galactosidase, beta 1)
- Sptlc2 (serine palmitoyltransferase, long chain base subunit 2)
- Acer1 (alkaline ceramidase 1)
- Kdsr (3-ketodihydrosphingosine reductase)
- Plpp1 (phospholipid phosphatase 1)
- Neu3 (neuraminidase 3)
- B4galt6 (beta-1,4-galactosyltransferase 6)
- Degs2 (delta(4)-desaturase, sphingolipid 2)
- Arsa (arylsulfatase A)
- Sphk2 (sphingosine kinase 2)

Pathway: Sphingolipid Metabolism
Identifier: SMP0000034
